# MSI1

Organism: Homo sapiens
Source: miEAA, miRTarBase mature

microRNAs (40):
- hsa-miR-4719
- hsa-miR-5572
- hsa-miR-4728-5p
- hsa-miR-1205
- hsa-miR-6883-5p
- hsa-miR-1343-5p
- hsa-miR-6836-5p
- hsa-miR-1237-5p
- hsa-miR-501-3p
- hsa-let-7b-5p
- hsa-miR-197-3p
- hsa-miR-2110
- hsa-miR-450a-2-3p
- hsa-miR-6805-5p
- hsa-miR-3180-3p
- hsa-miR-502-3p
- hsa-miR-1909-3p
- hsa-miR-4488
- hsa-miR-939-5p
- hsa-miR-4260
- hsa-miR-3175
- hsa-miR-6785-5p
- hsa-miR-6810-5p
- hsa-miR-4467
- hsa-miR-6825-5p
- hsa-miR-8072
- hsa-miR-4697-5p
- hsa-miR-604
- hsa-miR-6857-5p
- hsa-miR-330-3p
- hsa-miR-3150a-3p
- hsa-miR-149-3p
- hsa-miR-3196
- hsa-miR-6816-5p
- hsa-miR-6722-3p
- hsa-miR-6132
- hsa-miR-137-3p
- hsa-miR-3960
- hsa-miR-3180
- hsa-miR-6763-5p
